Organism: Homo sapiens
Source: ChEA3, ARCHS4 co-expression library
Content: the 300 genes whose expression follows the factor's most closely across public RNA-seq samples

Co-expressed genes (300):
ARHGEF1 BAZ2A DDX59 CSK GRK2 TMC6 STAT6 ARHGAP45 ZNF41 CCDC88B RASGRP2 ARHGAP4 CYBA TYK2 HLA-A SH3BP1 TNFRSF14 HDAC10 TMEM259 CORO1A LIMD2 NOP53 ABCA7 SIPA1 TMC8
LENG8 TEPSIN AKNA ANAPC2 TCIRG1 CD37 RAC2 GSDMD DNM2 TBC1D10C FMNL1 TRABD EML3 CARD11 NBEAL2 PSD4 CRTC2 GRK6 RASAL3 ACAP1 GPSM3 PARP10 PRKD2 SUN2 WAS
SHKBP1 ZBTB7B OGFR EFHD2 SAP25 CLASRP ARHGAP30 SNRNP70 HLA-B PIK3CD GMIP SLC12A9 DCAF15 SBNO2 PPP6R1 LRCH4 MLLT6 IL4R CD7 ABHD17A CARMIL2 HLA-E INO80E ANO9 PPP1R18
PGGHG FAM193B PTPN6 ARHGAP27 FGD3 SIGIRR VASP RAB43 ADGRE5 ICAM3 MAP3K11 XAB2 ARAP1 FBRS ARRB2 HCLS1 ZAP70 LSP1 ADAM8 MVP CSNK1G2 DEF6 RPL28 PITPNM1 RNF166
GIGYF1 CYTH1 DENND1C FLOT2 KMT2B PKN1 EHBP1L1 ABTB1 RGS14 RNF44 RPS6KA1 RIN3 HDAC7 ENGASE MOB3A PARVG S1PR4 MAP4K1 KLF2 PPP1R12C CTDSP1 MED25 TAP1 PLCB2 ZNF865
UNC13D MAP2K2 ARHGEF18 NADK SASH3 STK10 CAPN15 EEF1D RHOT2 GNB2 TUBGCP6 LMF2 EVL ATP2A3 HLA-C ARRDC1 GAK TLE5 FCMR LFNG PTPRCAP POLD4 GNAI2 SYMPK ANXA11
MOGS MYO1F BTN3A1 RARA TGFB1 MAP2K7 CD247 ANKRD13D ATG16L2 ZMIZ2 PACS1 DPEP2 ZNF276 MKNK2 STK11 TAP2 CNN2 LRP10 DENND4B MYO15B FAM78A R3HDM4 IRF1 PBX2 YPEL3
STXBP2 BAX WASH6P UBALD2 CCDC88C SF3A2 ZDHHC18 CYTH4 ITGAL NLRC5 RPS9 NDUFA3 SPI1 TFEB RBCK1 MYO1G JADE2 LAPTM5 APBB1IP TMEM63A PNPLA6 XPO6 GIMAP1-GIMAP5 LGALS9 SH2B1
PTK2B RPL18 RNF167 NDOR1 DBNL MED15 PFKL CORO1B SEPTIN9 PBXIP1 IL16 CIC SF1 SMAP2 SECTM1 UBA7 UNC93B1 NFKB2 ITGB2 KLF13 ELF4 CPSF1 PPP1R9B U2AF2 SLC75A1
MBOAT7 WASH2P MAN2C1 BCL3 RGS19 IMPDH1 NFAM1 PCNX3 CD79A MYO9B PRKCD ETS1 FAM53B EIF3G MARK2 OAZ1 RPS21 DEDD2 SART1 NCF1C HDAC1 TCF7 LY6E CD19 SYTL1
FGR PSMB10 ARHGDIA ATP13A1 ARFGAP1 CD53 PFN1 MICAL1 ALOX5 DUS1L REXO1 MAP3K3 WIPF1 WDTC1 INPP5D RNF31 CFP RGL2 PXN TRADD MBD6 TAF1C NPEPL1 ZNF787 SLC38A10
PRR12 MIB2 CSNK1D PML NCF4 KDM2A DOK3 TNFRSF1A BLK EGLN2 AKAP17A NUP210 TNFRSF1B SHISA5 ZYX CORO7 DPP7 CXCR5 TRAF3IP3 RHOG IRF9 ARRDC2 RASSF5 TXNIP VPS51

Transcription factor: IRF3 (interferon regulatory factor 3)
